Organism: Macaca mulatta
Source: Gene Ontology annotations
Aspect: molecular function
Evidence codes: IEA electronic annotation

Genes annotated directly: enables, IEA (4):
- SLC11A1 (solute carrier family 11 member 1)
- SLC11A2 (solute carrier family 11 member 2)
- SLC30A1 (solute carrier family 30 member 1)
- SLC30A10 (solute carrier family 30 member 10)

Further genes annotated to more specific terms (37):
- ATP2C1 (ATPase secretory pathway Ca2+ transporting 1)
- ATP2C2 (ATPase secretory pathway Ca2+ transporting 2)
- ATP7A (ATPase copper transporting alpha)
- ATP7B (ATPase copper transporting beta)
- MCOLN1 (mucolipin TRP cation channel 1)
- MCOLN2 (mucolipin TRP cation channel 2)
- MMGT1 (membrane magnesium transporter 1)
- SLC25A28 (solute carrier family 25 member 28)
- SLC25A37 (solute carrier family 25 member 37)
- SLC30A2 (solute carrier family 30 member 2)
- SLC30A3 (solute carrier family 30 member 3)
- SLC30A4 (solute carrier family 30 member 4)
- SLC30A5 (solute carrier family 30 member 5)
- SLC30A6 (solute carrier family 30 member 6)
- SLC30A7 (solute carrier family 30 member 7)
- SLC30A8 (solute carrier family 30 member 8)
- SLC30A9 (solute carrier family 30 member 9)
- SLC31A1 (solute carrier family 31 member 1)
- SLC31A2 (solute carrier family 31 member 2)
- SLC39A1 (solute carrier family 39 member 1)
- SLC39A10 (solute carrier family 39 member 10)
- SLC39A11 (solute carrier family 39 member 11)
- SLC39A12 (solute carrier family 39 member 12)
- SLC39A13 (solute carrier family 39 member 13)
- SLC39A14 (solute carrier family 39 member 14)
- SLC39A2 (solute carrier family 39 member 2)
- SLC39A3 (solute carrier family 39 member 3)
- SLC39A4 (solute carrier family 39 member 4)
- SLC39A5 (solute carrier family 39 member 5)
- SLC39A6 (solute carrier family 39 member 6)
- SLC39A7 (solute carrier family 39 member 7)
- SLC39A8 (solute carrier family 39 member 8)
- SLC39A9 (solute carrier family 39 member 9)
- SLC40A1 (solute carrier family 40 member 1)
- SLC46A3 (solute carrier family 46 member 3)
- TMEM165 (transmembrane protein 165)
- TRPM7 (transient receptor potential cation channel subfamily M member 7)

GO term: transition metal ion transmembrane transporter activity
Enables the transfer of transition metal ions from one side of a membrane to the other. A transition metal is an element whose atom has an incomplete d-subshell of extranuclear electrons, or which gives rise to a cation or cations with an incomplete d-subshell. Transition metals often have more than one valency state. Biologically relevant transition metals include vanadium, manganese, iron, copper, cobalt, nickel, molybdenum and silver.
Identifier: GO:0046915
Parent terms: is a metal ion transmembrane transporter activity
Child terms with annotated genes: copper ion transmembrane transporter activity (7); iron ion transmembrane transporter activity (9); manganese ion transmembrane transporter activity (7); zinc ion transmembrane transporter activity (25); silver ion transmembrane transporter activity (1); cadmium ion transmembrane transporter activity (2); cobalt ion transmembrane transporter activity (2); nickel cation transmembrane transporter activity (1)
